microRNA set: 5'-3' RNA exonuclease activity (GO:0004534)
Species: Homo sapiens
Database: miEAA, GO Annotations indirect mature

microRNAs (92):
hsa-miR-128-3p hsa-miR-548ah-3p hsa-miR-95-5p hsa-miR-4477a hsa-miR-92b-3p hsa-miR-606 hsa-miR-9-5p hsa-miR-1-3p hsa-miR-4765 hsa-miR-4439 hsa-miR-23a-3p hsa-miR-6820-3p hsa-miR-548am-3p hsa-miR-5011-5p hsa-miR-548aq-3p hsa-miR-218-5p hsa-miR-3118 hsa-miR-1236-5p hsa-miR-24-3p hsa-miR-320a-3p hsa-miR-3941 hsa-miR-512-5p hsa-miR-302d-5p hsa-miR-548aj-3p hsa-miR-19a-3p
hsa-miR-34a-5p hsa-miR-4513 hsa-miR-329-3p hsa-miR-92a-3p hsa-miR-410-3p hsa-miR-4501 hsa-miR-5696 hsa-miR-130a-5p hsa-miR-1295b-3p hsa-miR-23b-3p hsa-miR-579-3p hsa-miR-1286 hsa-miR-548bb-3p hsa-miR-190a-3p hsa-miR-30a-5p hsa-miR-148b-3p hsa-miR-548j-3p hsa-miR-302b-5p hsa-miR-548x-3p hsa-miR-4747-3p hsa-miR-548h-3p hsa-miR-3164 hsa-miR-452-3p hsa-miR-19b-3p hsa-miR-944
hsa-miR-6821-3p hsa-miR-378a-5p hsa-miR-548z hsa-miR-4769-3p hsa-miR-335-5p hsa-miR-153-5p hsa-miR-873-5p hsa-miR-1277-5p hsa-miR-6507-5p hsa-miR-6855-3p hsa-miR-6857-3p hsa-miR-760 hsa-miR-4282 hsa-miR-6730-3p hsa-miR-330-3p hsa-miR-6790-3p hsa-miR-186-5p hsa-miR-548d-3p hsa-miR-4672 hsa-miR-548ac hsa-miR-4679 hsa-miR-603 hsa-miR-640 hsa-miR-371a-5p hsa-miR-4727-5p
hsa-miR-708-5p hsa-let-7b-5p hsa-miR-3136-5p hsa-miR-6817-5p hsa-miR-4668-3p hsa-miR-134-5p hsa-miR-362-3p hsa-miR-664b-3p hsa-miR-10a-5p hsa-miR-32-5p hsa-miR-888-3p hsa-miR-888-5p hsa-miR-4722-5p hsa-miR-3613-3p hsa-miR-23c hsa-miR-466 hsa-miR-548ae-3p
